Compound: CUPRESSUFLAVONE
Species: Homo sapiens
Database: Probes & Drugs

Targets (4):
- PTPN1 (protein tyrosine phosphatase non-receptor type 1): biochemical pActivity 4.99
- CDK5 (cyclin dependent kinase 5): biochemical pActivity 5.03
- CBS (cystathionine beta-synthase): biochemical pActivity 4.94
- CDK5R1 (cyclin dependent kinase 5 regulatory subunit 1): biochemical pActivity 5.03
